Organism: Schizosaccharomyces pombe
Source: PomBase single-locus phenotype annotations

Genes whose perturbation gives this phenotype (1):
- pqr1 (ubiquitin-protein ligase E3): pqr1delta (deletion, Substance quantification) PMID:37949217

Phenotype: increased total cellular phosphate (Pi) level
A cell phenotype observed in the vegetative growth phase of the life cycle in which the total amount of phosphate (Pi) measured in a cell is higher than normal.
Identifier: FYPO:0008226
Parent terms: is a increased cellular phosphate (Pi) level
